AcoR iModulon
Pseudomonas putida KT2440, iModulonDB, dataset precise321

Regulator: AcoR
Function: Acetoin catabolism
Category: Carbon
Overlap with the known regulon: precision 100%, recall 71%
Method: independent component analysis of an RNA expression compendium
Expression variance explained: 0.46%

Member genes:
- bdhA (PP_0552): 2,3-butanediol dehydrogenase [Energy production and conversion]
- acoC (PP_0553): Dihydrolipoyllysine-residue acetyltransferase component of acetoin cleaving system [Energy production and conversion]
- acoB (PP_0554): Acetoin:2,6-dichlorophenolindophenol oxidoreductase subunit beta [Energy production and conversion]
- acoA (PP_0555): Acetoin:2,6-dichlorophenolindophenol oxidoreductase subunit alpha [Energy production and conversion]
- PP_0556: Acetoin catabolism protein [Coenzyme transport and metabolism]
